GO term: triglyceride biosynthetic process
Species: Sus scrofa
Database: Gene Ontology annotations
Description: The chemical reactions and pathways resulting in the formation of a triglyceride, any triester of glycerol.
Identifier: GO:0019432
Synonyms: triacylglycerol biosynthesis; triacylglycerol biosynthetic process; triglyceride anabolism; triglyceride biosynthesis; triglyceride formation; triglyceride synthesis
Parent terms: is a triglyceride metabolic process; is a acylglycerol biosynthetic process
Aspect: biological process
Evidence codes: IBA biological aspect of ancestor; IEA electronic annotation

Genes annotated directly (2):
- DGAT1 (diacylglycerol O-acyltransferase 1): involved in, IEA; IBA
- GPAM (glycerol-3-phosphate acyltransferase, mitochondrial): involved in, IEA; IBA

Genes annotated directly: involved in, IBA (10):
MOGAT1, F1SU50, LOC110259135, LPIN2, LOC100524431, MOGAT2, DGAT2, LOC100624333, LPIN3, A0A287A5H8

Genes annotated directly: involved in, IEA (5):
- GPAT3 (glycerol-3-phosphate acyltransferase 3)
- GPAT4 (glycerol-3-phosphate acyltransferase 4)
- LPGAT1 (lysophosphatidylglycerol acyltransferase 1)
- PNPLA3 (patatin like phospholipase domain containing 3)
- TMEM68 (transmembrane protein 68)
